Phenotype: male gonad development
Species: Danio rerio
Database: ZFIN single-gene phenotypes, by affected structure or process
Description: The process whose specific outcome is the progression of the male gonad over time, from its formation to the mature structure.
Identifier: GO:0008584
Synonyms: testicular development; testis development
Parent terms: is a gonad development; part of development of primary male sexual characteristics
Child terms with annotated genes: seminiferous tubule development (1)
Aspect: biological process

Genes whose perturbation gives this phenotype (7):
- foxp3a (forkhead box P3a): (delayed) foxp3a<ihb419/ihb419> (AB) ZDB-PUB-201215-4; (disrupted) foxp3a<ihb419/ihb419> (AB) ZDB-PUB-201215-4
- cyp19a1a (cytochrome P450 family 19 subfamily A member 1a): (delayed) cyp19a1a<zf1031/zf1031> (AB) ZDB-PUB-170603-3
- amh (anti-Mullerian hormone): (peramorphic growth) amh<ihb397/ihb397> (AB) ZDB-PUB-170913-7; (increased duration) amh<ihb397/ihb397> (AB) ZDB-PUB-170913-7; (increased duration) amh<ihb398/ihb398> (AB) ZDB-PUB-170913-7; 4 more
- dmrt1 (doublesex and mab-3 related transcription factor 1): (arrested) dmrt1<zm00173004Tg/zm00173004Tg> ZDB-PUB-161215-23
- cyp11a1.2 (cytochrome P450 family 11 subfamily A member 1, tandem duplicate 2): (increased occurrence) cyp11a1.2<ihb317/ihb317> (AB) ZDB-PUB-211222-9
- dnd1 (DND microRNA-mediated repression inhibitor 1): (postdisplaced growth) WT + MO1-dnd1 ZDB-PUB-081022-39; (delayed) WT + MO1-dnd1 ZDB-PUB-081022-39
- cyp11c1 (cytochrome P450, family 11, subfamily C, polypeptide 1): (delayed) cyp11c1<ihb284/ihb284> (AB) ZDB-PUB-200403-205; (increased duration) cyp11c1<ihb284/ihb284> (AB) ZDB-PUB-200403-205

Further genes annotated to more specific terms (1):
- gh1 (growth hormone 1)
